IDG Drug Targets 2022
Organism: Homo sapiens
Source: Enrichr
Each entry lists protein targets of a drug or compound.

## Cyclothiazide
Genes: SLC12A3, GRIA2, GRIA3, GRIA1, GRIA4

## Telmisartan
Genes: GLRA1, SLC47A1, ACE, AGTR2, PPARG, AGTR1

## Mepivacaine
Genes: SCN9A, SCN8A, SCN5A, SCN3A, SCN4A, SCN1A, SCN2A

## Encainide
Genes: SCN5A, SCN4B, SCN2B, SCN3B, SCN1B

## Mequitazine
Genes: CHRM3, CHRM4, CHRM1, HRH1, CHRM2, TPR, CHRM5

## Mercaptopurine
Genes: ABCC4, PNP, ABCC5, TPMT, PPAT, PTGS1

## Mesalazine
Genes: ALOX5, PPARG, TNF, HAO1, PTGS1, PTGS2

## Brompheniramine
Genes: HRH1, SCN3A, SCN1A, SCN2A, KCNH2

## Methanthelinium
Genes: CHRM3, CHRM4, CHRM1, CHRM2, CHRM5

## Methohexital
Genes: GLRA1, CHRNA2, CHRNB2, GABRB3, GABRA1, GABRG2

## Methoxamine
Genes: ADRA1D, ADRA2C, ADRA1B, ADRA2B, ADRA1A, ADRA2A

## Methylphenidate
Genes: SLC6A2, SLC6A3, ADRA2C, ADRA2B, SLC6A4, ADRA2A

## Naltrexone
Genes: SIGMAR1, CHRNA4, OPRD1, CYP2D6, CHRNA7, OPRK1, OPRM1

## Amrinone
Genes: PDE4D, PDE3B, PDE4C, PDE4B, PDE3A, PDE4A, TTK

## Doxycycline
Genes: MMP13, MMP7, MMP8, MMP2, RPL10, MMP3

## Alfentanil
Genes: SIGMAR1, ABCB1, OPRD1, OPRK1, OPRM1

## Aceclidine
Genes: CHRM3, CHRM4, CHRM1, CHRM2, CHRM5

## Miglitol
Genes: MGAM, GLB1, AMY2A, AGL, SI, GAA, LCT

## Miglustat
Genes: MGAM, UGCG, AGL, SI, TREH, GAA, GBA2

## Milrinone
Genes: PDE4D, PDE3B, PDE4C, PDE4B, PDE3A, PDE4A, PDE5A

## Sufentanil
Genes: SIGMAR1, OPRD1, SLC22A1, OPRK1, OPRM1

## Modafinil
Genes: CYP1A2, DRD2, SLC6A3, ADRA1B, CYP2C19

## Pipecuronium
Genes: CHRND, CHRNA2, CHRNA1, CHRNB2, CHRNA4, CHRNB4, CHRNB1

## Monobenzone
Genes: ALOX15, SLC6A2, TYR, PTGS1, PTGS2

## Moxonidine
Genes: NISCH, HTR1A, ADRA2C, ADRA2B, ADRA2A

## Esketamine
Genes: GRIN3A, GRIN2B, GRIN3B, GRIN2A, GRIN2D, GRIN2C, GRIN1

## Nandrolone
Genes: AR, SLC22A1, PGR, SHBG, SERPINA6

## Nandrolone Decanoate
Genes: AR, SLC22A1, PGR, SHBG, SERPINA6

## Naratriptan
Genes: HTR1F, HTR1D, HTR1E, HTR1B, HTR1A

## Nefopam
Genes: SCN5A, HTR2C, HTR2A, HTR2B, SLC6A2, SLC6A3, SLC6A4

## Methscopolamine
Genes: CHRM3, CHRM4, CHRM1, CHRM2, CHRM5

## Phenylalanine
Genes: SLC7A5, XIAP, CACNA2D1, GPR139, ALPI

## Nimesulide
Genes: SLC6A19, MMP1, PDE4A, MPO, SLC6A3, PTGS1, CYP19A1, PTGS2

## Tizanidine
Genes: NISCH, ADRA2C, ADRA2B, ADRA1A, ADRA2A

## Dequalinium
Genes: KCNN1, CNGA2, KCNN2, KCNN3, PRKCA, CNGA1

## Nitrazepam
Genes: GABRA3, GABRA2, GABRB2, GABRA1, GABRB1, GABRA4, GABRG2

## Trimipramine
Genes: HRH1, SLC22A1, SLC6A2, SLC6A3, SLC6A4

## Norethisterone
Genes: AR, PGR, ESR1, NR3C1, ESR2, SLC6A4, SHBG

## Norethindrone Acetate
Genes: AR, PGR, ESR1, NR3C1, CYP2C19, SLC6A4, SHBG

## Octreotide
Genes: OPRM1, SSTR1, SSTR2, SSTR3, SSTR4, SSTR5

